# glyceryl-ether monooxygenase activity

Organism: Canis lupus familiaris
Source: Gene Ontology annotations
Aspect: molecular function
Evidence codes: IBA biological aspect of ancestor; IEA electronic annotation

Catalysis of the reaction: 1-alkyl-sn-glycerol + O2 + (tetrahydrobiopterin/tetrahydropteridine) = 1-hydroxyalkyl-sn-glycerol + H2O + (dihydrobiopterin/dihydropteridine).

Genes annotated directly (1):
- AGMO (alkylglycerol monooxygenase): enables, IEA; IBA

Identifier: GO:0050479
Parent terms: is a oxidoreductase activity, acting on paired donors, with incorporation or reduction of molecular oxygen, reduced pteridine as one donor, and incorporation of one atom of oxygen
